# SIK/Sik1

Organism: Mus musculus
Source: PTMsigDB
Category: kinase substrate sites curated by PhosphoSitePlus

Substrates and sites (2):
- Crtc3 (CREB regulated transcription coactivator 3): S162; S370; S62; S329
- Pde4d (phosphodiesterase 4D, cAMP specific): S141; S136
